Compound: PLOCABULIN
Species: Homo sapiens
Database: Probes & Drugs

Targets (15):
- TUBB2A (tubulin beta 2A class IIa): inhibitor; drug target
- TUBA4A (tubulin alpha 4a): inhibitor; drug target
- TUBA3E (tubulin alpha 3e): inhibitor; drug target
- TUBB (tubulin beta class I): inhibitor; drug target
- TUBA3C (tubulin alpha 3c): inhibitor; drug target
- TUBA1C (tubulin alpha 1c): inhibitor; drug target
- TUBB6 (tubulin beta 6 class V): inhibitor; drug target
- TUBB4A (tubulin beta 4A class IVa): inhibitor; drug target
- TUBB2B (tubulin beta 2B class IIb): inhibitor; drug target
- TUBA1A (tubulin alpha 1a): inhibitor; drug target
- TUBB3 (tubulin beta 3 class III): inhibitor; drug target
- TUBA1B (tubulin alpha 1b): inhibitor; drug target
- TUBB1 (tubulin beta 1 class VI): inhibitor; drug target
- TUBB8 (tubulin beta 8 class VIII): inhibitor; drug target
- TUBB4B (tubulin beta 4B class IVb): inhibitor; drug target
